heart disease
Caenorhabditis elegans, Alliance of Genome Resources disease annotations

A cardiovascular system disease that involves the heart.

Identifier: DOID:114
Synonyms: cardiac disease; cardiac diseases; heart diseases
Parent terms: is a thoracic disease; is a cardiovascular system disease
Child terms with annotated genes: hereditary systemic amyloidosis 1 (2); cardiomyopathy (516); endocardium disease (10); FICUS syndrome (1); GM1 gangliosidosis type 1 (1); immunoglobulin light chain amyloidosis (2); lethal congenital glycogen storage disease of heart (3); heart conduction disease (110); congenital heart disease (291); heart valve disease (223); congestive heart failure (200); Cardiac Arrhythmias (100); Cardiomegaly (253); Ventricular Outflow Obstruction (196); Myocardial Ischemia (371); heart aneurysm (1)
Further genes annotated only to more specific terms: 732
Evidence codes: IEA electronic annotation

Associated genes (368):
- cyp-34A6: implicated via orthology, IEA based on CYP2J2 (Hsa); IEA based on CYP2C19 (Hsa)
- pde-3: marker via orthology, IEA based on Pde3a (Rno)
- cyp-35A1: implicated via orthology, IEA based on CYP2C19 (Hsa); IEA based on CYP2J2 (Hsa)
- dop-2: implicated via orthology, IEA based on Drd2 (Rno)
- cyp-33C3: implicated via orthology, IEA based on CYP2J2 (Hsa); IEA based on CYP2C19 (Hsa)
- mtrr-1: implicated via orthology, IEA based on MTRR (Hsa)
- unc-36: marker via orthology, IEA based on CACNA2D2 (Hsa), Cacna2d2 (Rno) | implicated via orthology, IEA based on Cacna2d2 (Rno)
- mys-2: implicated via orthology, IEA based on KAT8 (Hsa)
- gpx-1: marker via orthology, IEA based on GPX4 (Hsa)
- adah-1: marker via orthology, IEA based on ADA (Hsa)
- ham-1: implicated via orthology, IEA based on STOX1 (Hsa)
- eat-3: marker via orthology, IEA based on Opa1 (Rno)
- hsp-12.2: implicated via orthology, IEA based on Cryab (Rno)
- zmp-6: implicated via orthology, IEA based on MMP3 (Hsa) | marker via orthology, IEA based on Mmp7 (Rno)
- cox-5B: marker via orthology, IEA based on Cox5b (Rno)
- unc-68: implicated via orthology, IEA based on RYR1 (Hsa); IEA based on RYR2 (Hsa), Ryr2 (Mmu)
- unc-27: implicated via orthology, IEA based on wupA (Dme)
- hmg-1.2: implicated via orthology, IEA based on HMGB1 (Hsa)
- hsf-1: implicated via orthology, IEA based on Hsf1 (Rno)
- lec-1: implicated via orthology, IEA based on LGALS2 (Hsa)
- srp-6: implicated via orthology, IEA based on Agt (Rno)
- cyp-35A4: implicated via orthology, IEA based on CYP2J2 (Hsa); IEA based on CYP2C19 (Hsa)
- hda-1: marker via orthology, IEA based on Hdac1 (Rno)
- srp-2: marker via orthology, IEA based on SERPINF2 (Hsa), Serpine1 (Rno) | implicated via orthology, IEA based on Agt (Rno), Serpine1 (Rno)
- gln-2: implicated via orthology, IEA based on GLUL (Hsa)
- cri-2: marker via orthology, IEA based on Timp1 (Rno), Timp4 (Rno)
- ant-1.4: implicated via orthology, IEA based on Slc25a4 (Rno) | marker via orthology, IEA based on SLC25A4 (Hsa)
- pde-1: marker via orthology, IEA based on Pde1a (Rno)
- cyp-34A2: implicated via orthology, IEA based on CYP2C19 (Hsa); IEA based on CYP2J2 (Hsa)
- asp-7: marker via orthology, IEA based on Ren (Rno)
- ina-1: marker via orthology, IEA based on Itga3 (Rno)
- F59F5.3: marker via orthology, IEA based on Pdgfrb (Rno)
- F26E4.7: marker via orthology, IEA based on Postn (Rno)
- rbm-5: marker via orthology, IEA based on Rbm10 (Rno)
- mek-1: implicated via orthology, IEA based on hep (Dme)
- gpx-4 (Glutathione peroxidase): marker via orthology, IEA based on GPX3 (Hsa), Gpx3 (Rno)
- swsn-2.2: marker via orthology, IEA based on Smarcd3 (Rno)
- hda-3: marker via orthology, IEA based on Hdac1 (Rno)
- mlp-1: marker via orthology, IEA based on Csrp3 (Rno)
- F58F12.1: marker via orthology, IEA based on Atp5f1d (Rno)
- ife-3: implicated via orthology, IEA based on Eif4e (Rno)
- fat-3: marker via orthology, IEA based on Fads1 (Rno), Fads2 (Rno) | implicated via orthology, IEA based on Fads2 (Rno)
- ZC513.2: marker via orthology, IEA based on PLTP (Hsa)
- T03D8.6: marker via orthology, IEA based on GGT1 (Hsa)
- gldi-2: marker via orthology, IEA based on Vldlr (Rno)
- myo-2: implicated via orthology, IEA based on MYH15 (Hsa) | marker via orthology, IEA based on MYH7 (Hsa), Myh4 (Rno), Myh6 (Rno), Myh7 (Rno)
- lgg-2: implicated via orthology, IEA based on Map1lc3b (Rno) | marker via orthology, IEA based on Map1lc3a (Rno)
- aat-3: marker via orthology, IEA based on Slc7a5 (Rno)
- T22F7.1: marker via orthology, IEA based on Slc22a5 (Rno)
- atp-4: marker via orthology, IEA based on Atp5pf (Rno)
- gsnl-1: marker via orthology, IEA based on Gsn (Rno)
- cyp-33C7: implicated via orthology, IEA based on CYP2J2 (Hsa); IEA based on CYP2C19 (Hsa)
- irk-2: marker via orthology, IEA based on Kcnj11 (Rno) | implicated via orthology, IEA based on KCNJ8 (Hsa)
- gpx-2: marker via orthology, IEA based on GPX4 (Hsa)
- skpo-1: marker via orthology, IEA based on MPO (Hsa)
- cyp-33C11: implicated via orthology, IEA based on CYP2C19 (Hsa); IEA based on CYP2J2 (Hsa)
- cyp-33C1: implicated via orthology, IEA based on CYP2C19 (Hsa); IEA based on CYP2J2 (Hsa)
- R04A9.7: marker via orthology, IEA based on Rps6kb1 (Rno)
- mec-6: implicated via orthology, IEA based on PON1 (Hsa); IEA based on PON2 (Hsa) | marker via orthology, IEA based on PON1 (Hsa)
- let-19: marker via orthology, IEA based on Med13 (Rno)
- cyp-33C8: implicated via orthology, IEA based on CYP2C19 (Hsa); IEA based on CYP2J2 (Hsa)
- sod-3: implicated via orthology, IEA based on Sod2 (Rno)
- hda-4: marker via orthology, IEA based on Hdac5 (Rno)
- mom-5: marker via orthology, IEA based on Fzd2 (Rno)
- cyp-33C4: implicated via orthology, IEA based on CYP2C19 (Hsa); IEA based on CYP2J2 (Hsa)
- C32F10.8: marker via orthology, IEA based on Gpt (Rno)
- oct-2: marker via orthology, IEA based on Slc22a5 (Rno)
- hmp-2: implicated via orthology, IEA based on JUP (Hsa)
- Y39G8B.1 (NADP-dependent oxidoreductase domain-containing protein): implicated via orthology, IEA based on Akr1b1 (Rno)
- men-1 (Malic enzyme): marker via orthology, IEA based on Me1 (Rno), Me2 (Rno)
- bec-1: marker via orthology, IEA based on Becn1 (Rno)
- H14N18.4: marker via orthology, IEA based on GGT1 (Hsa)
- plc-4: marker via orthology, IEA based on Plcd1 (Rno)
- dkf-1: marker via orthology, IEA based on Prkd1 (Rno)
- skn-1: marker via orthology, IEA based on Nfe2l2 (Rno)
- cyp-34A5: implicated via orthology, IEA based on CYP2J2 (Hsa); IEA based on CYP2C19 (Hsa)
- atg-16.2 (Autophagic-related protein 16.2): marker via orthology, IEA based on Atg16l1 (Rno)
- scav-3: implicated via orthology, IEA based on Cd36 (Rno); IEA based on CD36 (Hsa) | marker via orthology, IEA based on CD36 (Hsa), Cd36 (Rno)
- paf-1: marker via orthology, IEA based on PLA2G7 (Hsa)
- cbp-1: marker via orthology, IEA based on Ep300 (Rno)
- nhx-1: implicated via orthology, IEA based on Slc9a1 (Rno)
- rsks-1: marker via orthology, IEA based on Rps6kb1 (Rno)
- gln-5: implicated via orthology, IEA based on GLUL (Hsa)
- cki-1: marker via orthology, IEA based on Cdkn1b (Rno)
- cgt-1: marker via orthology, IEA based on Ugcg (Rno)
- jac-1: marker via orthology, IEA based on Ctnnd1 (Rno)
- tnt-3: implicated via orthology, IEA based on TNNT2 (Hsa)
- shk-1 (Potassium voltage-gated channel protein shk-1): implicated via orthology, IEA based on Kcna5 (Rno)
- cyp-34A9: implicated via orthology, IEA based on CYP2J2 (Hsa); IEA based on CYP2C19 (Hsa)
- sox-2: implicated via orthology, IEA based on Sox2 (Rno)
- ctl-1: marker via orthology, IEA based on Cat (Rno)
- cyp-33E2: implicated via orthology, IEA based on CYP2J2 (Hsa); IEA based on CYP2C19 (Hsa)
- cyp-33A1: implicated via orthology, IEA based on CYP2J2 (Hsa); IEA based on CYP2C19 (Hsa)
- tbx-2: implicated via orthology, IEA based on TBX2 (Hsa)
- atg-5: marker via orthology, IEA based on Atg5 (Rno)
- eat-6: implicated via orthology, IEA based on Atp1a2 (Rno)
- cyp-34A7: implicated via orthology, IEA based on CYP2J2 (Hsa); IEA based on CYP2C19 (Hsa)
- gsk-3: implicated via orthology, IEA based on Gsk3b (Rno)
- F15E6.6: implicated via orthology, IEA based on XDH (Hsa)
- tnt-2: implicated via orthology, IEA based on TNNT2 (Hsa)
- W03F9.4: marker via orthology, IEA based on Cpt1a (Rno)
- glb-14: implicated via orthology, IEA based on Mb (Rno); IEA based on MB (Hsa)
- metr-1: implicated via orthology, IEA based on MTR (Hsa)
- myo-5: implicated via orthology, IEA based on MYH15 (Hsa) | marker via orthology, IEA based on MYH7 (Hsa), Myh4 (Rno), Myh6 (Rno), Myh7 (Rno)
- cav-1: marker via orthology, IEA based on Cav1 (Rno)
- C56G3.2: implicated via orthology, IEA based on Akr1b1 (Rno)
- ncx-1: implicated via orthology, IEA based on Slc8a1 (Rno)
- T28F3.5: marker via orthology, IEA based on Acacb (Rno)
- srdf-2.1: marker via orthology, IEA based on SRD5A1 (Hsa)
- gpa-16: implicated via orthology, IEA based on Gnai2 (Rno)
- cnp-2: marker via orthology, IEA based on MUC1 (Hsa)
- ife-1 (Eukaryotic translation initiation factor 4E-1;eIF-4F 25 kDa subunit): implicated via orthology, IEA based on Eif4e (Rno)
- cyp-33C2: implicated via orthology, IEA based on CYP2J2 (Hsa); IEA based on CYP2C19 (Hsa)
- nep-1: marker via orthology, IEA based on Ece1 (Rno)
- adm-4: marker via orthology, IEA based on Adam17 (Rno)
- cts-1: implicated via orthology, IEA based on Cs (Rno)
- pat-2: implicated via orthology, IEA based on ITGAV (Hsa)
- asp-4: marker via orthology, IEA based on Ren (Rno)
- tni-1: implicated via orthology, IEA based on wupA (Dme)
- unc-43: marker via orthology, IEA based on Camk2d (Rno)
- ife-5: implicated via orthology, IEA based on Eif4e (Rno)
- gad-3: implicated via orthology, IEA based on XDH (Hsa)
- hif-1: marker via orthology, IEA based on Hif1a (Rno)
- ampd-1: implicated via orthology, IEA based on AMPD1 (Hsa)
- glp-1: marker via orthology, IEA based on Notch1 (Rno)
- exc-15: implicated via orthology, IEA based on Akr1b1 (Rno)
- let-502 (Rho-associated protein kinase let-502): implicated via orthology, IEA based on Rock1 (Rno), Rock2 (Rno)
- twk-45: marker via orthology, IEA based on Kcnk2 (Rno)
- gsr-1: marker via orthology, IEA based on Gsr (Rno)
- tpa-1: implicated via orthology, IEA based on Prkcd (Rno)
- hsp-12.6: implicated via orthology, IEA based on Cryab (Rno)
- nuo-2: marker via orthology, IEA based on Ndufs3 (Rno)
- aha-1: marker via orthology, IEA based on Arnt (Rno)
- cyp-33C9: implicated via orthology, IEA based on CYP2J2 (Hsa); IEA based on CYP2C19 (Hsa)
- Y7A9A.1: marker via orthology, IEA based on GGT1 (Hsa)
- nhr-208: implicated via orthology, IEA based on NR1H3 (Hsa) | marker via orthology, IEA based on NR1H3 (Hsa)
- unc-54: marker via orthology, IEA based on MYH7 (Hsa), Myh4 (Rno), Myh6 (Rno), Myh7 (Rno) | implicated via orthology, IEA based on MYH15 (Hsa)
- nex-2: marker via orthology, IEA based on Anxa5 (Rno)
- ZK1128.7: implicated via orthology, IEA based on Cryab (Rno)
- mup-2: implicated via orthology, IEA based on TNNT2 (Hsa)
- nhr-2: implicated via orthology, IEA based on PPARA (Hsa), Ppard (Rno)
- ccr-4 (poly(A)-specific ribonuclease): implicated via orthology, IEA based on twin (Dme)
- gcy-28 (Receptor-type guanylate cyclase gcy-28): marker via orthology, IEA based on Npr1 (Rno)
- kin-32: marker via orthology, IEA based on Ptk2 (Rno), Ptk2b (Rno)
- poml-3: implicated via orthology, IEA based on PON2 (Hsa); IEA based on PON1 (Hsa) | marker via orthology, IEA based on PON1 (Hsa)
- Y39G8B.2: implicated via orthology, IEA based on Akr1b1 (Rno)
- cah-5: marker via orthology, IEA based on Ca9 (Rno)
- cyp-35B3: implicated via orthology, IEA based on CYP2C19 (Hsa); IEA based on CYP2J2 (Hsa)
- kcnl-4: marker via orthology, IEA based on Kcnn4 (Rno) | implicated via orthology, IEA based on Kcnn4 (Rno)
- lec-3: implicated via orthology, IEA based on LGALS2 (Hsa)
- gap-2: implicated via orthology, IEA based on DAB2IP (Hsa)
- cyp-36A1: implicated via orthology, IEA based on CYP2J2 (Hsa); IEA based on CYP2C19 (Hsa)
- ZK1251.3: marker via orthology, IEA based on SRD5A1 (Hsa)
- scav-5: implicated via orthology, IEA based on Cd36 (Rno); IEA based on CD36 (Hsa) | marker via orthology, IEA based on CD36 (Hsa), Cd36 (Rno)
- daf-1: marker via orthology, IEA based on Acvr1b (Rno)
- ntl-4: implicated via orthology, IEA based on Cnot4 (Dme)
- oct-1: marker via orthology, IEA based on Slc22a5 (Rno)
- ced-3: marker via orthology, IEA based on Casp3 (Rno), Casp8 (Rno)
- ant-1.3: implicated via orthology, IEA based on Slc25a4 (Rno) | marker via orthology, IEA based on SLC25A4 (Hsa)
- akt-1: implicated via orthology, IEA based on Akt1 (Rno)
- akt-2: implicated via orthology, IEA based on Akt1 (Rno)
- twk-48: implicated via orthology, IEA based on sand (Dme)
- aak-2 (5'-AMP-activated protein kinase catalytic subunit alpha-2): marker via orthology, IEA based on Prkaa2 (Rno)
- sta-1: marker via orthology, IEA based on Stat3 (Rno)
- yap-1: implicated via orthology, IEA based on yki (Dme)
- clk-1: marker via orthology, IEA based on Coq7 (Rno)
- cyp-33C6 (CYtochrome P450 family): implicated via orthology, IEA based on CYP2C19 (Hsa); IEA based on CYP2J2 (Hsa)
- cgt-2 (Ceramide glucosyltransferase 2): marker via orthology, IEA based on Ugcg (Rno)
- pkc-2: implicated via orthology, IEA based on Prkca (Rno), Prkcb (Rno)
- kcnl-1 (Calmodulin-binding domain-containing protein): implicated via orthology, IEA based on Kcnn4 (Rno) | marker via orthology, IEA based on Kcnn4 (Rno)
- cyd-1: marker via orthology, IEA based on Ccnd2 (Rno)
- twk-33: marker via orthology, IEA based on Kcnk2 (Rno)
- cyp-35A3: implicated via orthology, IEA based on CYP2J2 (Hsa); IEA based on CYP2C19 (Hsa)
- zmp-3: marker via orthology, IEA based on Mmp9 (Rno)
- sod-2: implicated via orthology, IEA based on Sod2 (Rno)
- gln-1: implicated via orthology, IEA based on GLUL (Hsa)
- cki-2: marker via orthology, IEA based on Cdkn1b (Rno)
- rsp-3: marker via orthology, IEA based on Srsf1 (Rno)
- gst-23: marker via orthology, IEA based on Gstm2 (Rno)
- nep-11: marker via orthology, IEA based on Ece1 (Rno)
- daf-2: implicated via orthology, IEA based on Igf1r (Rno)
- ver-1: marker via orthology, IEA based on FLT1 (Hsa), KDR (Hsa)
- skpo-2: marker via orthology, IEA based on MPO (Hsa)
- C31H5.6: marker via orthology, IEA based on Acot2 (Rno)
- ced-9 (Apoptosis regulator ced-9): marker via orthology, IEA based on Bcl2 (Rno)
- ver-3: marker via orthology, IEA based on FLT1 (Hsa), KDR (Hsa)
- let-60: implicated via orthology, IEA based on Ras85D (Dme)
- C53D5.5: marker via orthology, IEA based on GGT1 (Hsa)
- nhx-3: implicated via orthology, IEA based on Slc9a3 (Rno)
- fzo-1: marker via orthology, IEA based on Mfn1 (Rno), Mfn2 (Rno)
- twk-21: marker via orthology, IEA based on Kcnk2 (Rno)
- dsc-4: implicated via orthology, IEA based on MTTP (Hsa)
- ncx-2: implicated via orthology, IEA based on Slc8a1 (Rno)
- mbk-1: marker via orthology, IEA based on Dyrk1a (Rno)
- Y55F3BR.6: implicated via orthology, IEA based on hspb7 (Dre)
- poml-1: implicated via orthology, IEA based on PON2 (Hsa)
- T09B4.8: implicated via orthology, IEA based on AGXT2 (Hsa)
- ver-4: marker via orthology, IEA based on FLT1 (Hsa), KDR (Hsa)
- gpx-7: marker via orthology, IEA based on GPX4 (Hsa)
- sknr-1: marker via orthology, IEA based on Nfe2l2 (Rno)
- arrd-6: implicated via orthology, IEA based on Txnip (Rno)
- gln-6: implicated via orthology, IEA based on GLUL (Hsa)
- lec-6: implicated via orthology, IEA based on LGALS2 (Hsa)
- cyp-35B1: implicated via orthology, IEA based on CYP2J2 (Hsa); IEA based on CYP2C19 (Hsa)
- gpi-1: implicated via orthology, IEA based on Pgi (Dme)
- cyp-34A8: implicated via orthology, IEA based on CYP2J2 (Hsa); IEA based on CYP2C19 (Hsa)
- nhr-114 (Nuclear hormone receptor 114): implicated via orthology, IEA based on NR1H3 (Hsa) | marker via orthology, IEA based on NR1H3 (Hsa)
- atg-16.1: marker via orthology, IEA based on Atg16l1 (Rno)
- let-363: implicated via orthology, IEA based on Mtor (Rno)
- tnt-4: implicated via orthology, IEA based on TNNT2 (Hsa)
- srdf-2.2: marker via orthology, IEA based on SRD5A1 (Hsa)
- age-1: implicated via orthology, IEA based on Pi3K92E (Dme)
- hsp-12.1: implicated via orthology, IEA based on Cryab (Rno)
- cyp-33C12: implicated via orthology, IEA based on CYP2C19 (Hsa); IEA based on CYP2J2 (Hsa)
- aat-1 (Large neutral amino acids transporter small subunit 1): marker via orthology, IEA based on Slc7a5 (Rno)
- tni-4: implicated via orthology, IEA based on wupA (Dme)
- cyp-23A1: implicated via orthology, IEA based on CYP2C19 (Hsa); IEA based on CYP2J2 (Hsa)
- scav-4: implicated via orthology, IEA based on CD36 (Hsa); IEA based on Cd36 (Rno) | marker via orthology, IEA based on CD36 (Hsa), Cd36 (Rno)
- pat-3: implicated via orthology, IEA based on ITGB3 (Hsa)
- csp-3: marker via orthology, IEA based on Casp8 (Rno)
- pde-2: marker via orthology, IEA based on Pde2a (Rno)
- F11E6.8: marker via orthology, IEA based on Met (Rno)
- grk-2: implicated via orthology, IEA based on Grk2 (Rno) | marker via orthology, IEA based on GRK2 (Hsa), Grk2 (Rno), Grk3 (Rno)
- cyp-35D1: implicated via orthology, IEA based on CYP2J2 (Hsa); IEA based on CYP2C19 (Hsa)
- hsp-60: implicated via orthology, IEA based on HSPD1 (Hsa) | marker via orthology, IEA based on Hspd1 (Rno)
- src-2: marker via orthology, IEA based on Lyn (Rno)
- aak-1: marker via orthology, IEA based on Prkaa2 (Rno)
- unc-44: implicated via orthology, IEA based on ANK2 (Hsa)
- ant-1.1: implicated via orthology, IEA based on Slc25a4 (Rno) | marker via orthology, IEA based on SLC25A4 (Hsa)
- dach-1: implicated via orthology, IEA based on CYP2J2 (Hsa); IEA based on CYP2C19 (Hsa)
- oaz-1: implicated via orthology, IEA based on OAZ1 (Hsa)
- alh-2: marker via orthology, IEA based on Aldh2 (Rno)
- srp-7: implicated via orthology, IEA based on Agt (Rno) | marker via orthology, IEA based on SERPINF2 (Hsa)
- rcan-1: implicated via orthology, IEA based on Rcan1 (Rno)
- kcnl-3: marker via orthology, IEA based on Kcnn4 (Rno) | implicated via orthology, IEA based on Kcnn4 (Rno)
- ogt-1: marker via orthology, IEA based on Ogt (Rno)
- srp-8 (Serpin domain-containing protein): marker via orthology, IEA based on SERPINF2 (Hsa) | implicated via orthology, IEA based on Agt (Rno), SERPINA1 (Hsa)
- epac-1: marker via orthology, IEA based on Rapgef3 (Rno)
- mod-5: implicated via orthology, IEA based on SLC6A4 (Hsa)
- ntr-2: implicated via orthology, IEA based on Avpr1a (Rno)
- zmp-5: marker via orthology, IEA based on Mmp2 (Rno) | implicated via orthology, IEA based on MMP1 (Hsa), MMP3 (Hsa)
- cat-4: implicated via orthology, IEA based on GCH1 (Hsa)
- tax-6: implicated via orthology, IEA based on PPP3CB (Hsa), Ppp3ca (Rno), Ppp3cb (Rno)
- hmgr-1: implicated via orthology, IEA based on HMGCR (Hsa)
- sek-1 (Dual specificity mitogen-activated protein kinase kinase sek-1): implicated via orthology, IEA based on Map2k3 (Rno)
- ctl-2: marker via orthology, IEA based on Cat (Rno)
- nep-10 (NEPrilysin metallopeptidase family): marker via orthology, IEA based on Ece1 (Rno)
- unc-120: implicated via orthology, IEA based on SRF (Hsa)
- cyp-35A2: implicated via orthology, IEA based on CYP2C19 (Hsa); IEA based on CYP2J2 (Hsa)
- scav-6: implicated via orthology, IEA based on CD36 (Hsa); IEA based on Cd36 (Rno) | marker via orthology, IEA based on CD36 (Hsa), Cd36 (Rno)
- cgt-3: marker via orthology, IEA based on Ugcg (Rno)
- gln-3: implicated via orthology, IEA based on GLUL (Hsa)
- scav-2 (SCAVenger receptor (CD36 family) related): marker via orthology, IEA based on CD36 (Hsa)
- hsp-12.3: implicated via orthology, IEA based on Cryab (Rno)
- tni-3: implicated via orthology, IEA based on wupA (Dme)
- cyp-34A1: implicated via orthology, IEA based on CYP2J2 (Hsa); IEA based on CYP2C19 (Hsa)
- let-711: implicated via orthology, IEA based on Not1 (Dme)
- cyp-33B1: implicated via orthology, IEA based on CYP2J2 (Hsa); IEA based on CYP2C19 (Hsa)
- glt-4: marker via orthology, IEA based on Slc1a5 (Rno)
- nhx-6: implicated via orthology, IEA based on Slc9a3 (Rno)
- twk-26: marker via orthology, IEA based on Kcnk2 (Rno)
- pkc-1: implicated via orthology, IEA based on Prkce (Rno)
- gpx-6: marker via orthology, IEA based on GPX4 (Hsa)
- lrp-2: implicated via orthology, IEA based on LRP1 (Hsa)
- myo-3 (Myosin-3): marker via orthology, IEA based on Myh4 (Rno), Myh6 (Rno), Myh7 (Rno)
- poml-2 (Arylesterase): marker via orthology, IEA based on PON1 (Hsa) | implicated via orthology, IEA based on PON2 (Hsa); IEA based on PON1 (Hsa)
- W01C8.5 (DM13 domain-containing protein): marker via orthology, IEA based on THBD (Hsa)
- cca-1: marker via orthology, IEA based on Cacna1g (Rno)
- pygl-1: implicated via orthology, IEA based on Pygm (Rno)
- mthf-1: implicated via orthology, IEA based on MTHFR (Hsa)
- Y105C5A.24: marker via orthology, IEA based on Map3k7 (Rno)
- cyp-33C5: implicated via orthology, IEA based on CYP2C19 (Hsa); IEA based on CYP2J2 (Hsa)
- gpx-3: marker via orthology, IEA based on GPX1 (Hsa), GPX3 (Hsa), Gpx3 (Rno)
- enpp-1: implicated via orthology, IEA based on ENPP1 (Hsa)
- irk-3: marker via orthology, IEA based on Kcnj11 (Rno), Kcnj8 (Rno) | implicated via orthology, IEA based on KCNJ8 (Hsa)
- ndk-1: marker via orthology, IEA based on Nme1 (Rno)
- hlh-8: marker via orthology, IEA based on Twist1 (Rno)
- fat-4 (Delta(5) fatty acid desaturase fat-4): marker via orthology, IEA based on Fads1 (Rno), Fads2 (Rno) | implicated via orthology, IEA based on Fads2 (Rno)
- rac-2: implicated via orthology, IEA based on Rac1 (Rno)
- ccf-1: implicated via orthology, IEA based on Pop2 (Dme)
- daf-16: marker via orthology, IEA based on Foxo3 (Rno)
- C07D8.6: implicated via orthology, IEA based on Akr1b1 (Rno)
- C27A7.3: implicated via orthology, IEA based on ENPP1 (Hsa)
- mml-1: implicated via orthology, IEA based on MLXIP (Hsa), MLXIPL (Hsa)
- gst-10: marker via orthology, IEA based on Gstm2 (Rno), Gstm3 (Rno)
- ZC443.1 (NADP-dependent oxidoreductase domain-containing protein): implicated via orthology, IEA based on Akr1b1 (Rno)
- fkb-2: marker via orthology, IEA based on Fkbp1b (Rno)
- asp-17: marker via orthology, IEA based on Ren (Rno)
- W03D8.8: marker via orthology, IEA based on Acot2 (Rno)
- mlcd-1: marker via orthology, IEA based on Mlycd (Rno)
- aat-2: marker via orthology, IEA based on Slc7a5 (Rno)
- nhx-2: implicated via orthology, IEA based on Slc9a3 (Rno)
- sex-1: implicated via orthology, IEA based on Pparg (Rno)
- npr-24: implicated via orthology, IEA based on Oprd1 (Rno) | marker via orthology, IEA based on Oprk1 (Rno)
- mlt-7: marker via orthology, IEA based on MPO (Hsa)
- cyp-35A5: implicated via orthology, IEA based on CYP2J2 (Hsa); IEA based on CYP2C19 (Hsa)
- scav-1: marker via orthology, IEA based on CD36 (Hsa), Cd36 (Rno) | implicated via orthology, IEA based on Cd36 (Rno); IEA based on CD36 (Hsa)
- paf-2: marker via orthology, IEA based on PLA2G7 (Hsa)
- parp-2: marker via orthology, IEA based on Parp2 (Rno)
- cnb-1: implicated via orthology, IEA based on PPP3R1 (Hsa), Ppp3r1 (Rno)
- dkf-2: marker via orthology, IEA based on Prkd1 (Rno) | implicated via orthology, IEA based on PRKD1 (Hsa)
- unc-22: implicated via orthology, IEA based on Ttn (Rno)
- rtel-1: implicated via orthology, IEA based on RTEL1 (Hsa)
- twk-34: marker via orthology, IEA based on Kcnk2 (Rno)
- T06A4.1: implicated via orthology, IEA based on CPB2 (Hsa)
- phac-1: implicated via orthology, IEA based on PHACTR1 (Hsa) | marker via orthology, IEA based on PHACTR1 (Hsa)
- pkc-3: implicated via orthology, IEA based on Prkcz (Rno)
- sma-6: marker via orthology, IEA based on Acvr1b (Rno)
- daf-18: implicated via orthology, IEA based on Pten (Rno)
- K03B8.6: marker via orthology, IEA based on Mmp9 (Rno)
- egl-13: implicated via orthology, IEA based on Sox102F (Dme)
- cyp-35B2: implicated via orthology, IEA based on CYP2C19 (Hsa); IEA based on CYP2J2 (Hsa)
- strl-1: marker via orthology, IEA based on Star (Rno)
- Y46B2A.3: marker via orthology, IEA based on MUC1 (Hsa)
- mua-3: implicated via orthology, IEA based on Fbn1 (Mmu) | marker via orthology, IEA based on Fbn1 (Rno)
- hsp-1: implicated via orthology, IEA based on HSPA1A (Hsa)
- ahr-1: marker via orthology, IEA based on Ahr (Rno)
- ham-3: marker via orthology, IEA based on Smarcd3 (Rno)
- hosl-1: implicated via orthology, IEA based on Lipe (Rno)
- nhx-9: implicated via orthology, IEA based on Slc9a3 (Rno)
- jnk-1: marker via orthology, IEA based on Mapk8 (Rno)
- swsn-4: marker via orthology, IEA based on Smarca4 (Rno)
- pcaf-1 (histone acetyltransferase): implicated via orthology, IEA based on KAT2B (Hsa)
- poml-4 (Arylesterase): implicated via orthology, IEA based on PON1 (Hsa); IEA based on PON2 (Hsa) | marker via orthology, IEA based on PON1 (Hsa)
- alh-1: marker via orthology, IEA based on Aldh2 (Rno)
- let-23: implicated via orthology, IEA based on Egfr (Rno) | marker via orthology, IEA based on ERBB2 (Hsa)
- myo-1: implicated via orthology, IEA based on MYH15 (Hsa) | marker via orthology, IEA based on MYH7 (Hsa), Myh4 (Rno), Myh7 (Rno)
- rfc-1: marker via orthology, IEA based on Rfc1 (Rno)
- nep-23: marker via orthology, IEA based on Ece1 (Rno)
- ador-1: implicated via orthology, IEA based on Adora1 (Rno)
- cyp-33E1: implicated via orthology, IEA based on CYP2J2 (Hsa); IEA based on CYP2C19 (Hsa)
- twk-22 (Potassium channel domain-containing protein): marker via orthology, IEA based on Kcnk2 (Rno)
- ife-2: implicated via orthology, IEA based on Eif4e (Rno)
- let-756: marker via orthology, IEA based on FGF2 (Hsa), Fgf2 (Rno)
- K05B2.4: marker via orthology, IEA based on Acot2 (Rno)
- pbrm-1: marker via orthology, IEA based on Pbrm1 (Rno)
- cyp-34A10: implicated via orthology, IEA based on CYP2C19 (Hsa); IEA based on CYP2J2 (Hsa)
- sir-2.1: marker via orthology, IEA based on Sirt1 (Rno)
- hsp-17: implicated via orthology, IEA based on Cryab (Rno)
- cyp-35C1: implicated via orthology, IEA based on CYP2C19 (Hsa); IEA based on CYP2J2 (Hsa)
- pod-2: marker via orthology, IEA based on Acacb (Rno)
- ant-1.2: marker via orthology, IEA based on SLC25A4 (Hsa) | implicated via orthology, IEA based on Slc25a4 (Rno)
- mes-2: marker via orthology, IEA based on Ezh2 (Rno)
- xdh-1: implicated via orthology, IEA based on XDH (Hsa)
- mtpn-1: marker via orthology, IEA based on Mtpn (Rno)
- cyp-33D1: implicated via orthology, IEA based on CYP2J2 (Hsa); IEA based on CYP2C19 (Hsa)
- ctl-3: marker via orthology, IEA based on Cat (Rno)
- gpx-5: marker via orthology, IEA based on GPX3 (Hsa), Gpx3 (Rno)
- dys-1: implicated via orthology, IEA based on Dmd (Rno)
- pbo-4: implicated via orthology, IEA based on Slc9a1 (Rno)
- mif-1: marker via orthology, IEA based on Mif (Rno)
- sca-1: marker via orthology, IEA based on Atp2a2 (Rno) | implicated via orthology, IEA based on Atp2a2 (Rno), SERCA (Dme)
- asp-15: marker via orthology, IEA based on Ren (Rno)
- ntr-1: implicated via orthology, IEA based on Avpr1a (Rno)
- T05E7.1: marker via orthology, IEA based on Acot2 (Rno)
- jun-1: marker via orthology, IEA based on Jun (Rno)
- F02D8.4: implicated via orthology, IEA based on CPB2 (Hsa)
- acn-1: implicated via orthology, IEA based on ACE (Hsa), Ace (Rno); IEA based on ACE (Hsa), ACE2 (Hsa) | marker via orthology, IEA based on Ace (Rno), Ace2 (Rno)
- cyp-33D3: implicated via orthology, IEA based on CYP2J2 (Hsa); IEA based on CYP2C19 (Hsa)
- glb-34: implicated via orthology, IEA based on MB (Hsa); IEA based on Mb (Rno)
- cpt-1: marker via orthology, IEA based on Cpt1a (Rno)
- rho-1 (Ras-like GTP-binding protein rhoA): marker via orthology, IEA based on Rhoa (Rno)
- zmp-2: marker via orthology, IEA based on Mmp9 (Rno)
- mpk-1: implicated via orthology, IEA based on Mapk1 (Rno)
- rbm-3.1: marker via orthology, IEA based on Nucleolin (Rno)
- rbm-3.2: marker via orthology, IEA based on Nucleolin (Rno)
- sir-2.4: marker via orthology, IEA based on Sirt6 (Rno)
- unc-62: marker via orthology, IEA based on MEIS1 (Hsa)
